Organism: Homo sapiens
Source: HGNC gene groups

Members (3):
- SLC46A1
- SLC46A2
- SLC46A3

Gene group: Solute carrier family 46 (SLC46)
References: PMID:23506878.
Identifier: HGNC group 2196
Parent terms: subgroup of Solute carrier families (SLC)
